GO term: regulation of striated muscle tissue development
Species: Drosophila melanogaster
Database: Gene Ontology annotations
Description: Any process that modulates the frequency, rate or extent of striated muscle development.
Identifier: GO:0016202
Parent terms: is a regulation of muscle organ development; is a regulation of muscle tissue development
Regulates: regulates striated muscle tissue development
Child terms with annotated genes: negative regulation of striated muscle tissue development (1); regulation of cardiac muscle tissue development (1)
Aspect: biological process
Evidence codes: IDA direct assay; IGI genetic interaction; IMP mutant phenotype; NAS non-traceable author statement

Genes annotated directly (5):
- hbs (hibris): involved in, IGI with sns PMID:11684661; IMP PMID:11684661; IMP PMID:11684662; NAS PMID:20186342
- kirre (kin of irre): involved in, IGI with rst PMID:11684659; IMP PMID:11684659; IDA PMID:20186342; NAS PMID:20186342
- rst (roughest): involved in, IDA PMID:11684659; IMP PMID:11684659; NAS PMID:20186342
- sns (sticks and stones): involved in, NAS PMID:20186342
- twi (twist): involved in, IMP PMID:11688563

Complexes and other annotated entities (6):
- rst cell adhesion complex: involved in, IDA PMID:11684659
- sns-kirre cell adhesion complex: involved in, NAS PMID:20186342
- kirre cell adhesion complex: involved in, IDA PMID:20186342
- rst-sns cell adhesion complex: involved in, NAS PMID:20186342
- hbs-rst cell adhesion complex: involved in, NAS PMID:20186342
- hbs-kirre cell adhesion complex: involved in, NAS PMID:20186342

Further genes annotated to more specific terms (2):
- Abd-B (Abdominal B)
- jp (junctophilin)
